PMC3564263-msb201265-s6.xlsx-Sheet1-2C Up
Homo sapiens, Enrichr library Rummagene signatures

Study: PMC3564263
Set type: gene sets mined from supplementary tables of open-access papers
Resource: https://rummagene.com/

Labelled up (153):
CXCL1 UMODL1 LYPD3 CD164L2 CBR1 RASSF5 SOX2 CSRP1 CACNA1D SIX1 RASSF1 ZNF260 CDKAL1 POFUT2 PRDX2 CRABP2 DCAF12L2 RDH11 ATP8A1 CXCL3 DSP IRX3 RASA4B OSBP2 PPP1R3D
CARHSP1 CXCL2 PIGU TRIM72 CPA1 GPRC5B PDE6D TENM2 CCDC47 LDLRAD3 RND3 FABP9 FAAH DIRAS2 MAP3K3 NEFL UCHL1 OST4 HOXA3 DHFR COPS7B GYG1 DPH6 TBC1D14 SOX1
MTHFD2 PSENEN DHFR2 PRSS8 HADH COQ8B RAPGEF1 XTBD1 GRINA NAT14 PLK2 NUDCD2 DCAF12L1 TRAPPC2L CD200 FAM110C BTBD19 KIF24 CCDC69 BCL2L1 TPBG CDK20 FAM133B CCDC102A RGS2
FAM133A EHD2 ZFP90 POLD3 ZNF219 CEBPB CYP11A1 LEMD3 CXCR4 NUPR1 RNF114 HES5 LYSMD3 TAX1BP3 KCNQ1 DBX1 TMED10 MRPS23 MED20 PRR5L RNF185 TMEM161A GNG5B SNRPB2 PDLIM1
MOCS2 DDX19A TXNRD3 HSBP1 ENTPD7 TMEM232 RPL13 IQCF5 FANK1 IER3 HES6 PITPNM2 NEUROG2 GBX2 RABIF NCOA4 EIF2AK1 IRF1 HEY1 CCNJL NAT8 SLC6A9 NAT8B DDIT3 RPS6
GNG3 UBE2A ZMAT2 RASA4 CCL28 BLCAP SDHC H1-8 CHD4 CDK9 CIART GRN SFI1 ETV1 PGS1 TLE6 ARMC10 GNG5 FETUB NEFH TXN2 PYGB TROAP NCAPG GLRX
JUN ZAR1 PLEKHG1
